lysyl-tRNA aminoacylation
Candida albicans SC5314, Gene Ontology annotations

The process of coupling lysine to lysyl-tRNA, catalyzed by lysyl-tRNA synthetase. The lysyl-tRNA synthetase is a class-II synthetase. The activated amino acid is transferred to the 3'-OH group of a lysine-accetping tRNA.

Identifier: GO:0006430
Parent terms: is a tRNA aminoacylation for protein translation
Child terms with annotated genes: mitochondrial lysyl-tRNA aminoacylation (1)
Aspect: biological process
Evidence codes: IBA biological aspect of ancestor; IEA electronic annotation

Genes annotated directly (2):
- KRS1 (lysine--tRNA ligase): involved in, IBA
- MSK1 (lysine--tRNA ligase): acts upstream of or within, IEA
